Organism: Homo sapiens
Source: Enrichr library BioPlex 2017
Set type: proteins that physically interact with the named protein or belong to its complex
Resource: http://bioplex.hms.harvard.edu/

Genes (14):
HSP90AB3P INCENP CDK5 MYH8 HSP90AB1 HSP90AA5P DHX38 HSP90AA4P USP19 C12orf43 HSP90AA1 MYH4 MYH1 FKBP5

Gene set: AURKC
